Organism: Homo sapiens
Source: Harmonizome dataset HPO Gene-Disease Associations
Set type: phenotype
Association: gene-phenotype associations by mapping disease genes to disease phenotypes
Measurement: association by data aggregation

Genes (19):
- BRCA2 (BRCA2 DNA repair associated)
- BRIP1 (BRCA1 interacting DNA helicase 1)
- ERCC4 (ERCC excision repair 4, endonuclease catalytic subunit)
- FANCA (FA complementation group A)
- FANCB (FA complementation group B)
- FANCC (FA complementation group C)
- FANCD2 (FA complementation group D2)
- FANCE (FA complementation group E)
- FANCF (FA complementation group F)
- FANCG (FA complementation group G)
- FANCI (FA complementation group I)
- FANCL (FA complementation group L)
- FANCM (FA complementation group M)
- PALB2 (partner and localizer of BRCA2)
- RAD51C (RAD51 paralog C)
- ROR2 (ROR family WNT receptor 2)
- SLCO5A1 (solute carrier organic anion transporter family member 5A1)
- SLX4 (SLX4 structure-specific endonuclease subunit)
- SULF1 (sulfatase 1)

Set: aplasia/hypoplasia of the uvula
Underdevelopment or absence of the uvula. (Human Phenotype Ontology, HP_0010293)
Link: http://compbio.charite.de/hpoweb/showterm?id=HP:0010293
